glycine decarboxylation via glycine cleavage system
Dictyostelium discoideum, Gene Ontology annotations

The chemical reactions and pathways resulting in the breakdown of glycine by oxidative cleavage to carbon dioxide, ammonia, and a methylene group, mediated by enzymes of the glycine cleavage complex.

Identifier: GO:0019464
Parent terms: is a glycine catabolic process
Aspect: biological process
Evidence codes: IBA biological aspect of ancestor; IEA electronic annotation; IMP mutant phenotype

Genes annotated directly (4):
- DDB_G0287771 (hypothetical protein): involved in, IBA
- gcvH1 (glycine cleavage system H-protein): acts upstream of or within, IMP PMID:31693171 | involved in, IEA; IBA
- gcvP (glycine cleavage system P-protein): involved in, IBA
- gcvT (glycine cleavage system T-protein): involved in, IBA

Genes annotated directly: involved in, IEA; IBA (4):
- gcvH2 (glycine cleavage system H-protein)
- gcvH3 (glycine cleavage system H-protein)
- gcvH4 (glycine cleavage system H-protein)
- gcvH5 (glycine cleavage system H-protein)
